cerebellar ataxia type 42
Mus musculus, Rat Genome Database disease ontology annotations

An autosomal dominant cerebellar ataxia characterized by gait instability, dysarthria, nystagmus, and saccadic pursuits with variable age of onset and severity and slow progression that has material basis in heterozygous mutation of the CACNA1G gene on chromosome 17q21.

Identifier: DOID:0111742
Synonyms: CACNA1G-RELATED DISORDERS; SCA42; spinocerebellar ataxia 42; SPINOCEREBELLAR ATAXIA TYPE 42
Parent terms: is a autosomal dominant cerebellar ataxia
Evidence codes: IAGP association of genotype and phenotype; ISO sequence orthology

Genes annotated directly (1):
- Cacna1g (calcium channel, voltage-dependent, T type, alpha 1G subunit): IAGP from MouseDO; ISO from OMIM; ISO from ClinVar PMID:25741868
